Gene list: PMC9377669-tx1c00392 Si 002.xlsx-Valproic Acid-ZNF503 ZNF503
Species: Homo sapiens
Database: Enrichr library Rummagene transcription factors
Study: PMC9377669
Set type: gene sets mined from supplementary tables of open-access papers
Resource: https://rummagene.com/

Genes (651):
ABAT, ABCA1, ABCG1, ABCG2, ABHD12B, ACKR3, ACSL1, ACTA1, ACTC1, ACTG2, ADAMTS18, ADGRG2, ADGRG6, ADGRV1, AFDN, AFF3, AFF4, AGTPBP1, AKAP9, AKR1C1, AKR1C2, AKR1C3, AKR1C4, ALDH1L2, ALG10,
ALG10B, ALG5, AMIGO2, ANKLE1, ANKRD12, ANKRD37, ANO4, ANXA1, ANXA3, AP1AR, APCDD1, APELA, API5, APOBEC3B, APOBEC3D, APOBEC3F, APOBEC3G, APOBEC3H, AQP3, AQP4, AREG, ARHGAP24, ARHGAP29, ARID5B, ARRB1,
ARX, ASPM, ATF5, ATP1B3, ATP6V0A4, ATRX, AURKA, B3GALNT1, B3GALT5, B3GNT7, BCL6, BCLAF1, BDNF, BDP1, BICD1, BMP2, BOD1L1, BOLA2, BOLA2B, BRIP1, CACNA2D1, CALB1, CALCA, CALCR, CBL,
CBX4, CCDC18, CCDC186, CCDC88A, CCL26, CCN1, CCN2, CCNA1, CCR7, CCT4, CD44, CDA, CDH11, CDK1, CDK6, CDX1, CDX2, CEBPB, CELF4, CENPE, CENPF, CEP290, CFAP95, CFAP97, CH25H,
CHAC1, CHD2, CHST15, CLCN5, CLDN11, CLGN, CLMP, CNTNAP2, COLEC12, CREB5, CRYBG1, CTCFL, CTH, CTHRC1, CUZD1, CXCL14, CXCL5, CXCL6, CXCR2, CXCR4, CYP1B1, CYP26A1, DACH1, DAZ1, DAZ2,
DAZ3, DAZ4, DAZL, DCLK1, DDIT3, DDIT4, DDX17, DDX6, DESI2, DHRS2, DHRS3, DIO2, DKK1, DKK4, DLG1, DLGAP1, DLX5, DLX6, DMRT1, DMXL1, DNAJC15, DNER, DPP10, DSC2, DSEL,
DST, DTNA, DUSP4, DUSP5, DUSP6, DUSP9, DYNC1I1, EDAR, EDNRB, EEA1, EED, EEF1D, EGFL6, EGR1, EGR3, EIF4G3, EIF5B, ELAVL3, ELMOD1, EML1, ENC1, EOMES, EPAS1, EPHA4, ERI1,
ESCO1, ESYT2, ETS1, ETV1, ETV4, ETV5, FAM13C, FAM162B, FAM167A, FAM76B, FAR1, FAT3, FBXL13, FBXL14, FBXO22, FEZ1, FGD4, FGF18, FGF19, FGF2, FGF21, FGF4, FGFBP3, FILIP1, FILIP1L,
FLT1, FOS, FOSL1, FOXA2, FOXG1, FOXP2, FSD1L, FST, FSTL5, FUT9, FZD1, FZD10, FZD3, G0S2, G3BP1, GABBR2, GABRA5, GABRB2, GAD1, GADD45B, GADD45G, GAL, GAS1, GATA4, GATM,
GDF15, GDF3, GEN1, GLB1L3, GLS, GNAL, GOLGA4, GPAT3, GPM6A, GPR83, GPRIN3, GREB1L, GSAP, GULP1, H1-2, H1-3, H1-4, HAS2, HAS3, HEATR1, HEATR3, HERPUD1, HES1, HHEX, HINT3,
HMGCS1, HNRNPU, HOXA1, HOXA3, HOXA5, HOXB1, HOXB2, HOXB3, HOXB8, HOXD1, HPGD, HS6ST2, HSPA2, HTR1D, HTR7, HUNK, ID1, ID4, IGFBP3, IGFBP7, IGFBPL1, IL15, INHBE, INSM1, IQCH,
IRX1, JAKMIP2, JCAD, JMJD1C, JUN, KCNT2, KCTD16, KDR, KIF14, KIF1A, KIF21A, KIF26B, KLF11, KLF4, KLHL14, KNL1, KRT19, LACC1, LAMP3, LAMP5, LCK, LEF1, LEFTY1, LEFTY2, LIFR,
LIMCH1, LIN7A, LIX1, LMO2, LMO3, LPAR6, LRAT, LRATD1, LRCH2, LRRC2, LRRC3B, LTN1, LY6G6D, LY75, LY75-CD302, LYPD1, LZTS1, MACC1, MAFB, MAFF, MAMDC2, MANEA, MAP2, MAP7D2, MAP9,
MATN3, MBNL3, MDM2, ME1, MECOM, MED18, MEGF10, MEIOC, MEIS2, METTL9, MFAP3L, MGARP, MICU3, MINDY2, MIXL1, MKX, MLF1, MMP16, MNDA, MOBP, MORF4L2, MPPED2, MRPS15, MSX1, MSX2,
MT1X, MT2A, MYCT1, MYRFL, MZT1, N4BP2, NAA30, NAALAD2, NANOG, NANOGP1, NANOGP8, NASP, NCAM1, NCKAP1, NEDD9, NEFH, NEFM, NEK3, NFE2, NFE2L3, NHLH2, NIBAN1, NIPBL, NKTR, NKX1-2,
NLGN1, NODAL, NPL, NPTX2, NR5A2, NRIP1, NRXN1, NSL1, NTRK2, NUCKS1, OGFRL1, OPRK1, OSBPL8, OTX2, P2RY1, PANK2, PAPLN, PAQR9, PARL, PAWR, PAX3, PCDH10, PCDH17, PCDH18, PCDH7,
PCDH8, PCK2, PCSK1, PCSK9, PDLIM3, PDZRN3, PGAP1, PGK1, PHLDA1, PHLDA2, PHLDB2, PIK3C2A, PITX2, PLAGL1, PLAT, PLCL2, PLEKHA2, PLK2, PLPPR4, PLXNC1, PMCH, PMCHL1, PMCHL2, PNISR, PNMA2,
PNN, POLR3G, PPP1R3B, PRDM1, PRDM5, PRELID2, PREX2, PRICKLE1, PRKAA2, PRKCB, PRNP, PROX1, PRR14L, PRRC2C, PRRX1, PRSS35, PRTG, PSMA5, PTCHD1, PTGER4, PTGR3, PUS7L, PYHIN1, PYY, PYY3,
RAB30, RAB39B, RAB3IP, RABGAP1L, RAC1, RARB, RASEF, RASSF4, RASSF8, RBAK, RBM20, RBM24, RBM41, RBMS3, REL, RERG, RESF1, RET, RGMB, RGS16, RHOB, RHOU, RIN2, RIT2, RORA,
RPAIN, RPL14, RPL37A, RPL37AP8, RPS11, RSF1, RSPO3, RSRP1, RTKN2, RUFY2, S1PR3, SAMD4A, SATB2, SCIN, SCNN1G, SECISBP2L, SELENOP, SEMA3C, SEMA6A, SERPINB1, SERPINB9, SERPINE1, SERPINE2, SFN, SFPQ,
SFRP1, SFRP2, SH2B3, SHISA2, SHISA3, SKAP2, SKIC3, SLC10A4, SLC12A1, SLC16A3, SLC16A7, SLC18A2, SLC1A2, SLC1A4, SLC25A13, SLC30A1, SLC38A4, SLC7A11, SLIT2, SLITRK4, SLITRK5, SMARCA2, SMCHD1, SMG1, SMIM10,
SMIM10L2A, SMIM10L2B, SOCS1, SOX2, SOX3, SOX9, SP5, SP8, SPP1, SPRY4, SREK1, SSTR1, ST6GAL2, ST8SIA1, ST8SIA4, STC1, STC2, STMN2, STON2, STOX1, STYX, SULF2, SUPT16H, SYNE2, SYT1,
TAC1, TAFA2, TAFA4, TAGLN, TAP2, TBC1D32, TBX3, TBXT, TCAF1, TENM2, TET2, TEX15, TFAP2A, TFPI2, THBS1, THBS2, THRB, TIMP3, TLE4, TM6SF1, TMCC3, TMEFF2, TMEM150C, TMEM170B, TMEM33,
TMF1, TMTC3, TNF, TNFAIP6, TNFRSF11B, TNFRSF19, TNFSF11, TNFSF9, TNMD, TPR, TRDMT1, TRH, TRIB3, TRIM9, TRMT10A, TSC22D3, TSGA10, TSHZ1, TTC29, TTC3, TTC39B, TWIST1, UBE2D3, UBE2QL1, UNC5A,
UNC93A, UTRN, VCAN, VDAC3, VEGFA, VGLL3, VIL1, VLDLR, VMA21, VPS13A, VSNL1, VWA5B1, VWDE, WDHD1, WDR17, WDR72, WIF1, WLS, WNT5A, WNT5B, WNT8A, XK, YBX3, ZBTB10, ZCCHC7,
ZDBF2, ZDHHC21, ZEB2, ZFPM2, ZIC1, ZMYM2, ZNF107, ZNF117, ZNF208, ZNF385C, ZNF490, ZNF595, ZNF638, ZNF703, ZNF708, ZNF711, ZNF716, ZNF718, ZNF726, ZNF728, ZNF729, ZNF732, ZNF770, ZNF90, ZNF91,
ZNF99
